Organism: Homo sapiens
Source: NetPath, ConsensusPathDB

Genes (38):
SHC1 JUNB STAT3 MAPK3 IRS1 ERBB2 PIK3R1 ERBB3 SOS1 SRC IL6ST SOCS3 JAK2 CEBPB HRAS NFKBIA OSM OSMR STAT1 RICTOR TP53 PXN FOS JUND EGR1
PTK2B STAT5B NFKB1 RELA LIFR PIAS3 JAK1 EP300 AKT1 MAPK1 GRB2 MTOR RAF1

Pathway: Oncostatin_M
